Stomach_Xie10_32genes
Homo sapiens, GeneSigDB

Table 2. Downregulated genes in lymph node metastasis compared with primary gastric carcinoma Note: M  metastatic gastric carcinoma  P  primary gastric carcinoma.

Tissue: Stomach
Study organism: Human
Platform: Custom cDNA Array
Source paper: PMID 20579220, Table21

Genes (29):
ABCA1 APLNR ARF1 CA2 COMMD3 DNAJB4 DUSP2 EXOSC2 FIBP FRY GPR85 HAAO KCNE3 KDELR1 KRIT1 MST1 MTMR6 MYO5A NR4A3 PCBP2 PIPOX PITPNA PRMT2 SEMA6C SLCO1B3
SMAD5 SPAG9 UBAP1 VRK3
